Gene list: ME1
Species: Homo sapiens
Database: Harmonizome dataset CCLE Cell Line Gene Mutation Profiles
Description: disease: hybridoma (Cell Line Ontology, CLO_0007654)
Set type: cell line
Association: gene-cell line associations by mutation of gene in cell line
Measurement: gene mutation by hybrid capture sequencing

Genes (86):
- AAK1 (AP2 associated kinase 1)
- ADAM28 (ADAM metallopeptidase domain 28)
- ADGRG4 (adhesion G protein-coupled receptor G4)
- AGAP2 (ArfGAP with GTPase domain, ankyrin repeat and PH domain 2)
- ALS2 (alsin Rho guanine nucleotide exchange factor ALS2)
- ASPH (aspartate beta-hydroxylase)
- AXL (AXL receptor tyrosine kinase)
- BTG1 (BTG anti-proliferation factor 1)
- CACNB2 (calcium voltage-gated channel auxiliary subunit beta 2)
- CARD10 (caspase recruitment domain family member 10)
- CASP4 (caspase 4)
- CDK11B (cyclin dependent kinase 11B)
- CDKL2 (cyclin dependent kinase like 2)
- CEP43 (centrosomal protein 43)
- CFI (complement factor I)
- CHRNA5 (cholinergic receptor nicotinic alpha 5 subunit)
- CLTCL1 (clathrin heavy chain like 1)
- CRKL (CRK like proto-oncogene, adaptor protein)
- CYP1A2 (cytochrome P450 family 1 subfamily A member 2)
- CYP1B1 (cytochrome P450 family 1 subfamily B member 1)
- DACH1 (dachshund family transcription factor 1)
- DGKB (diacylglycerol kinase beta)
- EDN1 (endothelin 1)
- EPHA6 (EPH receptor A6)
- EPHB6 (EPH receptor B6)
- ERBB3 (erb-b2 receptor tyrosine kinase 3)
- ETV1 (ETS variant transcription factor 1)
- FGFR3 (fibroblast growth factor receptor 3)
- FLI1 (Fli-1 proto-oncogene, ETS transcription factor)
- FLT3 (fms related receptor tyrosine kinase 3)
- FN1 (fibronectin 1)
- FOXP1 (forkhead box P1)
- GRIA3 (glutamate ionotropic receptor AMPA type subunit 3)
- GUCY2C (guanylate cyclase 2C)
- HDAC6 (histone deacetylase 6)
- HECW1 (HECT, C2 and WW domain containing E3 ubiquitin protein ligase 1)
- HIF1A (hypoxia inducible factor 1 subunit alpha)
- HNF1A (HNF1 homeobox A)
- HSP90B1 (heat shock protein 90 beta family member 1)
- ILK (integrin linked kinase)
- ITPR2 (inositol 1,4,5-trisphosphate receptor type 2)
- KLK7 (kallikrein related peptidase 7)
- LRP1B (LDL receptor related protein 1B)
- MAF (MAF bZIP transcription factor)
- MAML3 (mastermind like transcriptional coactivator 3)
- MAP3K1 (mitogen-activated protein kinase kinase kinase 1)
- MAP3K14 (mitogen-activated protein kinase kinase kinase 14)
- MAPKBP1 (mitogen-activated protein kinase binding protein 1)
- MLLT6 (MLLT6, PHD finger containing)
- MYH9 (myosin heavy chain 9)
- MYO3A (myosin IIIA)
- NCAM1 (neural cell adhesion molecule 1)
- NCOA3 (nuclear receptor coactivator 3)
- NEK11 (NIMA related kinase 11)
- NEK3 (NIMA related kinase 3)
- NFIA (nuclear factor I A)
- NOTCH4 (notch receptor 4)
- NPM1 (nucleophosmin 1)
- NPR1 (natriuretic peptide receptor 1)
- NPRL2 (NPR2 like, GATOR1 complex subunit)
- NR1H2 (nuclear receptor subfamily 1 group H member 2)
- NRAS (NRAS proto-oncogene, GTPase)
- NSD1 (nuclear receptor binding SET domain protein 1)
- PAX3 (paired box 3)
- PGR (progesterone receptor)
- PIK3C2G (phosphatidylinositol-4-phosphate 3-kinase catalytic subunit type 2 gamma)
- PLCG2 (phospholipase C gamma 2)
- PRKDC (protein kinase, DNA-activated, catalytic subunit)
- PTCH1 (patched 1)
- RAPGEF2 (Rap guanine nucleotide exchange factor 2)
- RECQL4 (RecQ like helicase 4)
- SLC45A3 (solute carrier family 45 member 3)
- SSU72 (SSU72 homolog, RNA polymerase II CTD phosphatase)
- STK31 (serine/threonine kinase 31)
- TEC (tec protein tyrosine kinase)
- TGFB2 (transforming growth factor beta 2)
- TMEM123 (transmembrane protein 123)
- TNFRSF13B (TNF receptor superfamily member 13B)
- TNFRSF1A (TNF receptor superfamily member 1A)
- TTN (titin)
- UBE3B (ubiquitin protein ligase E3B)
- VEGFA (vascular endothelial growth factor A)
- VEGFC (vascular endothelial growth factor C)
- WHR1 (winged helix repair factor 1)
- WT1 (WT1 transcription factor)
- ZBTB16 (zinc finger and BTB domain containing 16)
